Organism: Homo sapiens
Source: Gene Ontology annotations
Aspect: cellular component
Evidence codes: IEA electronic annotation

Genes annotated directly (2):
- EMD (emerin): located in, IEA
- TMEM240 (transmembrane protein 240): located in, IEA

GO term: TMEM240-body
A multilamellar subcellular structure formed in the cytoplasm of developing neuron, composed of Tmem240 and Emd proteins.
Identifier: GO:0160045
Synonyms: T240-body
Parent terms: is a intracellular membrane-bounded organelle
